Organism: Drosophila melanogaster
Source: Alliance of Genome Resources disease annotations
Evidence codes: IEA electronic annotation

Associated genes (1):
- Sh (Shaker): implicated, CEA (Sh<5>) PMID:37487086 | implicated via orthology, IEA based on KCNA1 (Hsa), Kcna1 (Mmu), Kcna1 (Rno)

Disease: episodic ataxia type 1
An episodic ataxia that is characterized by periodic ataxia and frequent myokymic discharges, and has material basis in autosomal dominant inheritance of mutation in the potassium channel gene KCNA1.
Identifier: DOID:0050989
Synonyms: AEM; AEMK; EA1; EAM; episodic ataxia with myokymia; hereditary paroxysmal ataxia with neuromyotonia
Parent terms: is a Myokymia; is a episodic ataxia
